Gene list: composite lymphoma
Species: Homo sapiens
Database: Harmonizome dataset DISEASES Text-mining Gene-Disease Association Evidence Scores
Description: A lymphoma that begins in cells of the immune system in which different types of lymphoma cells occur at the same time. (Human Disease Ontology, DOID_5820)
Set type: disease
Association: gene-disease associations from automated text-mining of biomedical literature
Measurement: association by text-mining

Genes (42):
ADAM3A, SCAPER, FUT4, SIRPB1, CD5, TARP, BCL11A, BCL6, PDLIM7, MALT1, CCND1, NFKB2, PAX5, CD19, SOX11, CD7, PAX2, TNFRSF8, REL, PTPRC, SLC35B2, FOXP1, CD22, IGHV3-9, PHYH,
CIITA, CD74, BCL10, TIA1, CD4, IGHV5-51, IRF4, CD38, F10, BIRC3, ETS1, PTPN1, NCAM1, GZMB, CCL17, CD68, PRF1
